Perrault syndrome 7
Xenopus tropicalis, Alliance of Genome Resources disease annotations

A Perrault syndrome that is characterized by sensorineural hearing loss and ovarian insufficiency in females and that has material basis in compound heterozygous or homozygous mutation in the DAP3 gene on chromosome 1q22.

Identifier: DOID:0061073
Synonyms: PRLTS7
Parent terms: is a Perrault syndrome
Evidence codes: IEA electronic annotation

Associated genes (1):
- dap3 (death associated protein 3): implicated via orthology, IEA based on DAP3 (Hsa)
